Cell type: Monocyte Derived Cell, kidney
Species: Homo sapiens
Database: Human Reference Atlas ASCT+B tables
Located in: Interstitium
Organ: kidney

Gene markers (7):
- HLA-DQA1 (major histocompatibility complex, class II, DQ alpha 1)
- ITGAX (integrin subunit alpha X)
- CSF2RA (colony stimulating factor 2 receptor subunit alpha)
- TRPM2 (transient receptor potential cation channel subfamily M member 2)
- HLA-DRB1 (major histocompatibility complex, class II, DR beta 1)
- CD14 (CD14 molecule)
- MSR1 (macrophage scavenger receptor 1)
